L-asparagine import across plasma membrane
Rattus norvegicus, Gene Ontology annotations

The directed movement of L-asparagine from outside of a cell, across the plasma membrane and into the cytosol.

Identifier: GO:1903811
Synonyms: L-asparagine import into cell
Parent terms: is a asparagine transport; is a amino acid import across plasma membrane; is a L-alpha-amino acid transmembrane transport; is a asparagine transmembrane transport
Aspect: biological process
Evidence codes: IDA direct assay

Genes annotated directly (1):
- Slc38a3 (solute carrier family 38, member 3): involved in, IDA PMID:11742981; IDA PMID:21525297; IDA PMID:28272791
